GO term: epiboly involved in gastrulation with mouth forming second
Species: Homo sapiens
Database: Gene Ontology annotations
Description: The expansion of one cell sheet over other cells involved in deuterostomic gastrulation.
Identifier: GO:0055113
Parent terms: is a embryonic morphogenesis; is a epiboly; part of gastrulation with mouth forming second
Aspect: biological process
Evidence codes: IMP mutant phenotype

Genes annotated directly (1):
- MEGF8 (multiple EGF like domains 8): involved in, IMP PMID:23063620
